Invasive Prostate Carcinoma
Homo sapiens, DisGeNET, all sources

UMLS: C1708566
Class: Neoplastic Process

Score below 0.1, mostly text-mined (45):
LMNA, ERG, PTEN, AKT1, AR, CDKN1B, CHD1, CTNNB1, EGF, EPHA4, HIF1A, FOXA1, HYAL1, IL6, IL17A, JUNB, LCN2, TACSTD2, SMAD4, MMP7, MT-CO2, MYCN, OSM, PAK1, PAWR,
PIK3CA, PIK3CB, PIK3CD, PIK3CG, PLK1, PTGS2, PTK2, PTK6, SOX9, SLC30A4, F2RL3, MRC2, CIB1, ZBTB7A, CDK12, PDGFD, SYNPO2, PWAR4, MIR107, MTCO2P12
